# DCTN5

Organism: Homo sapiens
Source: miEAA, NPInter mature

microRNAs (48):
- hsa-miR-4264
- hsa-miR-122-3p
- hsa-miR-1278
- hsa-miR-19a-3p
- hsa-miR-1976
- hsa-miR-3118
- hsa-miR-642a-5p
- hsa-miR-4268
- hsa-miR-19b-1-5p
- hsa-miR-450b-3p
- hsa-miR-18a-3p
- hsa-miR-1910-5p
- hsa-miR-3180-3p
- hsa-miR-141-3p
- hsa-miR-149-3p
- hsa-miR-520g-3p
- hsa-miR-134-5p
- hsa-miR-943
- hsa-miR-3065-3p
- hsa-miR-1324
- hsa-miR-524-3p
- hsa-miR-376b-3p
- hsa-miR-3173-3p
- hsa-miR-512-3p
- hsa-miR-302d-3p
- hsa-miR-93-3p
- hsa-miR-1270
- hsa-miR-520d-3p
- hsa-miR-185-3p
- hsa-miR-1226-3p
- hsa-miR-1225-3p
- hsa-miR-600
- hsa-miR-762
- hsa-miR-499a-3p
- hsa-miR-593-3p
- hsa-miR-323b-3p
- hsa-miR-1293
- hsa-miR-214-3p
- hsa-miR-19b-2-5p
- hsa-miR-765
- hsa-miR-588
- hsa-miR-25-3p
- hsa-miR-150-3p
- hsa-miR-539-5p
- hsa-miR-376a-3p
- hsa-miR-3164
- hsa-miR-1243
- hsa-miR-520h
